Organism: Homo sapiens
Source: Enrichr library Jensen DISEASES
Set type: genes associated with a disease
Resource: http://diseases.jensenlab.org/

Genes (10):
MSH2, PMS2, MIR184, HSA-MIR-518D-3P, CYLD, MLH1, MSH6, HSA-MIR-211-5P, SNORD48, OVOL1

Set: Sebaceous adenoma
